rna polymerase i activity
Homo sapiens, Harmonizome dataset GO Molecular Function Annotations

Catalysis of the reaction: nucleoside triphosphate + RNA(n) = diphosphate + RNA(n+1). Utilizes a DNA template that contains an RNA polymerase I specific promoter to direct initiation and catalyzes DNA-template-directed extension of the 3'-end of an RNA strand by one nucleotide at a time. Can initiate a chain 'de novo'. (Gene Ontology, GO_0001054)

Link: http://amigo.geneontology.org/amigo/term/GO:0001054
Set type: molecular function
Association: gene-molecular function associations from curated gene annotations
Measurement: association by literature curation

Genes (12):
- POLR1A (RNA polymerase I subunit A)
- POLR2E (RNA polymerase II, I and III subunit E)
- POLR1D (RNA polymerase I and III subunit D)
- POLR1H (RNA polymerase I subunit H)
- POLR1B (RNA polymerase I subunit B)
- POLR1C (RNA polymerase I and III subunit C)
- POLR2K (RNA polymerase II, I and III subunit K)
- POLR2H (RNA polymerase II, I and III subunit H)
- POLR1E (RNA polymerase I subunit E)
- POLR1F (RNA polymerase I subunit F)
- POLR2F (RNA polymerase II, I and III subunit F)
- POLR2L (RNA polymerase II, I and III subunit L)
